Organism: Danio rerio
Source: Gene Ontology annotations
Aspect: biological process
Evidence codes: IBA biological aspect of ancestor

Genes annotated directly: involved in, IBA (6):
myd88, tlr4al, tlr4bb, ecsit, tirap, tlr4ba

GO term: toll-like receptor 4 signaling pathway
The series of molecular signals initiated by a ligand binding to toll-like receptor 4.
Identifier: GO:0034142
Synonyms: TLR4 signaling pathway; toll-like receptor 4 signalling pathway
Parent terms: is a cell surface toll-like receptor signaling pathway
